Organism: Homo sapiens
Source: Probes & Drugs

Targets (4):
- NFKB2 (nuclear factor kappa B subunit 2): cellular pActivity 4.17
- STAT1 (signal transducer and activator of transcription 1): cellular pActivity 4.29
- NFKB1 (nuclear factor kappa B subunit 1): cellular pActivity 4.17
- RELA (RELA proto-oncogene, NF-kB subunit): cellular pActivity 4.17

Compound: Nanangenine B
